# RNA polymerase II C-terminal domain phosphoserine binding

Organism: Drosophila melanogaster
Source: Gene Ontology annotations
Aspect: molecular function
Evidence codes: IBA biological aspect of ancestor; IDA direct assay

Binding to phosphorylated serine residues in the C-terminal domain of RNA polymerase II.

Genes annotated directly (1):
- Pcif1 (Phosphorylated CTD-interacting factor 1): enables, IDA PMID:32814042

Genes annotated directly: enables, IBA (5):
Atu CG10887 Rtf1 tplus3a tplus3b

Identifier: GO:1990269
Synonyms: RNA Pol II C-terminal domain phosphoserine binding; RNAP II C-terminal domain phosphoserine binding
Parent terms: is a phosphoserine residue binding; is a RNA polymerase II C-terminal domain binding
